Organism: Homo sapiens
Source: Human Protein Atlas (part 1 of 2)

Genes (687):
- A1CF: (cell type enhanced, 259.2 nCPM)
- AADAC: (group enriched, 457.0 nCPM)
- ABCB1: (cell type enhanced, 630.7 nCPM)
- ABCD1: (cell type enhanced, 52.1 nCPM)
- ABCG2: (group enriched, 267.3 nCPM)
- ABCG5 (ATP binding cassette subfamily G member 5): (group enriched, 47.6 nCPM)
- ABCG8: (group enriched, 54.4 nCPM)
- ABHD14A-ACY1: (cell type enhanced, 9.4 nCPM)
- ABHD6: (cell type enhanced, 136.7 nCPM)
- AC004556.3: (cell type enhanced, 60.7 nCPM)
- AC007325.2: (cell type enhanced, 8.9 nCPM)
- ACAA1: (cell type enhanced, 407.7 nCPM)
- ACAA2 (acetyl-CoA acyltransferase 2): (cell type enhanced, 297.7 nCPM)
- ACADS: (cell type enhanced, 385.9 nCPM)
- ACBD4: (cell type enhanced, 62.3 nCPM)
- ACE: (group enriched, 90.1 nCPM)
- ACE2: (cell type enhanced, 264.8 nCPM)
- ACHE: (cell type enhanced, 122.4 nCPM)
- ACKR2: (cell type enhanced, 10.9 nCPM)
- ACO2: (cell type enhanced, 479.4 nCPM)
- ACSL5: (cell type enhanced, 943.9 nCPM)
- ACVRL1 (activin A receptor like type 1): (cell type enhanced, 121.4 nCPM)
- ACY1: (cell type enriched, 126.3 nCPM)
- ACY3 (aminoacylase 3): (cell type enhanced, 231.0 nCPM)
- ADAP1: (cell type enhanced, 75.5 nCPM)
- ADCK5: (cell type enhanced, 36.5 nCPM)
- ADGRG7: (cell type enhanced, 135.5 nCPM)
- ADIRF: (cell type enhanced, 10459.6 nCPM)
- ADTRP: (cell type enhanced, 199.2 nCPM)
- AFMID: (cell type enhanced, 230.5 nCPM)
- AGMAT: (cell type enhanced, 41.0 nCPM)
- AGMO: (cell type enhanced, 191.2 nCPM)
- AGPAT2: (cell type enhanced, 1290.7 nCPM)
- AGR3: (cell type enhanced, 1250.7 nCPM)
- AHCY: (cell type enhanced, 89.6 nCPM)
- AICDA: (cell type enhanced, 2.2 nCPM)
- AIFM3: (cell type enhanced, 8.7 nCPM)
- AK4P3: (cell type enhanced, 31.8 nCPM)
- AKR1A1: (cell type enhanced, 812.2 nCPM)
- AKR1B10: (group enriched, 304.0 nCPM)
- AKR1C3: (cell type enhanced, 515.0 nCPM)
- AKR7A3: (group enriched, 954.9 nCPM)
- AKR7L: (group enriched, 59.6 nCPM)
- ALDOB (aldolase, fructose-bisphosphate B): (cell type enriched, 19887.7 nCPM)
- ALPG: (cell type enhanced, 1.3 nCPM)
- ALPI: (cell type enriched, 326.1 nCPM)
- AMN: (cell type enriched, 1882.7 nCPM)
- ANGPTL4 (angiopoietin like 4): (cell type enhanced, 585.5 nCPM)
- ANKRD40CL: (cell type enriched, 289.3 nCPM)
- ANO9: (cell type enhanced, 109.8 nCPM)
- ANPEP: (cell type enriched, 6494.6 nCPM)
- ANXA13 (annexin A13): (cell type enhanced, 128.6 nCPM)
- AOC1: (cell type enriched, 939.7 nCPM)
- APOA1: (group enriched, 17976.9 nCPM)
- APOA4 (apolipoprotein A4): (cell type enriched, 10360.3 nCPM)
- APOB: (group enriched, 1716.3 nCPM)
- APOBEC1: (cell type enriched, 161.8 nCPM)
- APOBR: (cell type enhanced, 111.2 nCPM)
- AQP12A: (cell type enhanced, 1.6 nCPM)
- AQP7 (aquaporin 7): (cell type enhanced, 191.1 nCPM)
- AQP8: (cell type enriched, 1686.5 nCPM)
- ARHGDIG: (group enriched, 47.6 nCPM)
- ARHGEF16: (cell type enhanced, 79.2 nCPM)
- ARL14: (cell type enhanced, 352.8 nCPM)
- ARL6IP4: (cell type enhanced, 175.8 nCPM)
- ARPC4-TTLL3 (ARPC4-TTLL3 readthrough): (cell type enhanced, 22.6 nCPM)
- ASAH2 (N-acylsphingosine amidohydrolase 2): (cell type enhanced, 25.7 nCPM)
- ASL: (cell type enhanced, 239.8 nCPM)
- ASS1: (cell type enhanced, 617.9 nCPM)
- ATP1A1: (cell type enhanced, 1869.7 nCPM)
- ATP5F1D (ATP synthase F1 subunit delta): (cell type enhanced, 1787.9 nCPM)
- B3GNT3: (cell type enhanced, 122.5 nCPM)
- B3GNT7: (cell type enhanced, 393.6 nCPM)
- B4GALNT2: (cell type enhanced, 50.0 nCPM)
- BAIAP2L2: (cell type enhanced, 211.1 nCPM)
- BAK1 (BCL2 antagonist/killer 1): (cell type enhanced, 55.4 nCPM)
- BATF2: (cell type enhanced, 20.6 nCPM)
- BCL2L15: (cell type enhanced, 144.5 nCPM)
- BEST4: (cell type enriched, 419.6 nCPM)
- BIRC3: (cell type enhanced, 1048.9 nCPM)
- BLOC1S1: (cell type enhanced, 898.2 nCPM)
- BMP3 (bone morphogenetic protein 3): (cell type enhanced, 55.1 nCPM)
- BNIP5: (cell type enhanced, 851.4 nCPM)
- BSG: (cell type enhanced, 1506.8 nCPM)
- BST1: (group enriched, 75.9 nCPM)
- BTNL3: (cell type enhanced, 264.1 nCPM)
- BTNL8: (group enriched, 415.1 nCPM)
- C11orf24: (cell type enhanced, 182.6 nCPM)
- C11orf86 (chromosome 11 open reading frame 86): (cell type enriched, 498.5 nCPM)
- C17orf78: (cell type enhanced, 16.3 nCPM)
- C19orf12: (cell type enhanced, 160.2 nCPM)
- C19orf33: (cell type enhanced, 2467.9 nCPM)
- C1orf115: (cell type enhanced, 251.8 nCPM)
- C1orf210 (chromosome 1 open reading frame 210): (cell type enhanced, 121.2 nCPM)
- C1QTNF12: (cell type enriched, 210.0 nCPM)
- C3orf85: (cell type enriched, 940.1 nCPM)
- C6orf136: (cell type enhanced, 40.2 nCPM)
- CA1: (group enriched, 2197.3 nCPM)
- CA13: (cell type enhanced, 157.4 nCPM)
- CA2: (cell type enhanced, 2144.8 nCPM)
- CA4: (cell type enriched, 1261.8 nCPM)
- CA7: (group enriched, 504.1 nCPM)
- CALML4: (cell type enhanced, 21.0 nCPM)
- CAMK2N1: (cell type enhanced, 495.7 nCPM)
- CAPN5: (cell type enhanced, 158.4 nCPM)
- CARD10: (cell type enhanced, 41.9 nCPM)
- CASP1: (cell type enhanced, 94.8 nCPM)
- CASP5: (cell type enhanced, 30.4 nCPM)
- CASP7: (cell type enhanced, 160.8 nCPM)
- CBLC: (cell type enhanced, 208.1 nCPM)
- CBR1: (cell type enhanced, 1118.0 nCPM)
- CBS: (group enriched, 5.3 nCPM)
- CCL15: (cell type enhanced, 19.2 nCPM)
- CCL25: (group enriched, 660.7 nCPM)
- CD177: (group enriched, 379.3 nCPM)
- CD68: (cell type enhanced, 171.4 nCPM)
- CD74: (group enriched, 4957.0 nCPM)
- CDA (cytidine deaminase): (cell type enhanced, 321.5 nCPM)
- CDCA3: (cell type enhanced, 60.2 nCPM)
- CDH17: (cell type enhanced, 702.7 nCPM)
- CDHR2: (group enriched, 1082.5 nCPM)
- CDHR5: (group enriched, 119.8 nCPM)
- CDKN2B: (cell type enhanced, 232.6 nCPM)
- CDX1: (cell type enhanced, 351.9 nCPM)
- CDX2: (cell type enhanced, 284.5 nCPM)
- CEACAM1: (cell type enhanced, 898.9 nCPM)
- CEACAM18: (cell type enriched, 41.3 nCPM)
- CEACAM20: (group enriched, 110.4 nCPM)
- CEACAM5: (group enriched, 184.2 nCPM)
- CEACAM7: (group enriched, 169.1 nCPM)
- CES2: (cell type enriched, 571.3 nCPM)
- CES3: (cell type enhanced, 102.7 nCPM)
- CFDP1: (cell type enhanced, 597.6 nCPM)
- CGN (cingulin): (cell type enhanced, 167.0 nCPM)
- CHCHD10: (cell type enhanced, 1429.4 nCPM)
- CHP2: (cell type enhanced, 581.6 nCPM)
- CHST5: (cell type enhanced, 27.3 nCPM)
- CIDEB: (cell type enhanced, 3.9 nCPM)
- CIDEC: (group enriched, 321.6 nCPM)
- CISD1: (cell type enhanced, 501.3 nCPM)
- CISD3: (cell type enhanced, 51.5 nCPM)
- CIST1: (cell type enhanced, 204.2 nCPM)
- CKB: (cell type enhanced, 6345.6 nCPM)
- CKMT1A: (cell type enhanced, 122.8 nCPM)
- CKMT1B (creatine kinase, mitochondrial 1B): (cell type enhanced, 155.6 nCPM)
- CLCN2: (cell type enhanced, 65.6 nCPM)
- CLDN15 (claudin 15): (cell type enhanced, 563.9 nCPM)
- CLDN3 (claudin 3): (cell type enhanced, 2815.1 nCPM)
- CLDN7: (cell type enhanced, 52.9 nCPM)
- CLDN8: (cell type enhanced, 74.5 nCPM)
- CLRN3: (cell type enhanced, 156.9 nCPM)
- CMBL: (cell type enhanced, 716.7 nCPM)
- CNDP2: (cell type enhanced, 605.8 nCPM)
- COMTD1: (cell type enhanced, 391.1 nCPM)
- CORO2A: (cell type enhanced, 242.6 nCPM)
- COX6A1: (cell type enhanced, 443.9 nCPM)
- COXFA4L3: (cell type enhanced, 3918.2 nCPM)
- CPO: (cell type enriched, 393.3 nCPM)
- CRACD: (cell type enhanced, 432.2 nCPM)
- CREB3L3: (group enriched, 460.1 nCPM)
- CRIP1: (cell type enhanced, 4887.8 nCPM)
- CRYL1: (cell type enhanced, 574.8 nCPM)
- CSKMT: (cell type enhanced, 114.8 nCPM)
- CTSD: (cell type enhanced, 19.7 nCPM)
- CUBN: (group enriched, 928.6 nCPM)
- CXADR: (cell type enhanced, 530.9 nCPM)
- CYB5A: (cell type enhanced, 1661.0 nCPM)
- CYBRD1: (cell type enhanced, 872.6 nCPM)
- CYP27A1: (cell type enhanced, 225.7 nCPM)
- CYP2C18: (cell type enhanced, 12.4 nCPM)
- CYP2C19: (cell type enhanced, 21.8 nCPM)
- CYP2D6: (group enriched, 212.7 nCPM)
- CYP2J2: (cell type enhanced, 149.6 nCPM)
- CYP2S1: (cell type enhanced, 58.4 nCPM)
- CYP3A4: (group enriched, 2039.8 nCPM)
- CYP3A5 (cytochrome P450 family 3 subfamily A member 5): (cell type enhanced, 1916.0 nCPM)
- CYP4F12: (cell type enhanced, 171.0 nCPM)
- CYP4F2: (group enriched, 209.3 nCPM)
- DAB1: (cell type enhanced, 640.7 nCPM)
- DDC: (cell type enhanced, 32.7 nCPM)
- DEGS2: (cell type enhanced, 268.4 nCPM)
- DGAT1: (cell type enhanced, 21.0 nCPM)
- DGKQ: (cell type enhanced, 33.3 nCPM)
- DHDH: (cell type enriched, 224.3 nCPM)
- DHPS: (cell type enhanced, 34.4 nCPM)
- DHRS11: (cell type enhanced, 10.7 nCPM)
- DHRS4: (cell type enhanced, 36.4 nCPM)
- DHRS7: (cell type enhanced, 789.5 nCPM)
- DHRS9: (cell type enhanced, 385.2 nCPM)
- DISP2: (cell type enhanced, 26.8 nCPM)
- DLL4: (group enriched, 55.5 nCPM)
- DNAJC22: (cell type enhanced, 67.3 nCPM)
- DNASE1: (cell type enriched, 688.3 nCPM)
- DNPH1: (cell type enhanced, 713.3 nCPM)
- DOK4: (cell type enhanced, 99.4 nCPM)
- DOLPP1: (cell type enhanced, 40.4 nCPM)
- DPEP1: (group enriched, 4466.3 nCPM)
- DPP4: (cell type enhanced, 347.6 nCPM)
- DQX1: (cell type enhanced, 44.2 nCPM)
- DSG2 (desmoglein 2): (cell type enhanced, 380.6 nCPM)
- EDF1: (cell type enhanced, 2429.1 nCPM)
- EFNA2: (cell type enhanced, 68.3 nCPM)
- EIF4EBP3: (cell type enhanced, 34.0 nCPM)
- ELL3: (cell type enhanced, 2.7 nCPM)
- ELMO3: (cell type enhanced, 87.9 nCPM)
- ENPEP: (group enriched, 922.1 nCPM)
- ENPP7: (group enriched, 27.0 nCPM)
- ENSG00000111780: (cell type enhanced, 63.0 nCPM)
- ENSG00000250424: (cell type enhanced, 2.9 nCPM)
- ENSG00000262660: (cell type enhanced, 38.6 nCPM)
- ENSG00000267261: (cell type enhanced, 33.3 nCPM)
- ENSG00000267881: (group enriched, 209.3 nCPM)
- ENSG00000285526: (cell type enhanced, 1.3 nCPM)
- ENSG00000286015: (cell type enhanced, 51.7 nCPM)
- ENSG00000290318: (cell type enhanced, 5.6 nCPM)
- ENTPD2: (cell type enhanced, 55.9 nCPM)
- ENTPD5: (cell type enhanced, 187.5 nCPM)
- ENTPD7: (cell type enhanced, 93.4 nCPM)
- ENTPD8: (group enriched, 167.2 nCPM)
- EPCAM: (cell type enhanced, 2714.8 nCPM)
- EPHX2: (cell type enhanced, 378.4 nCPM)
- EPN1: (cell type enhanced, 366.6 nCPM)
- EPS8L3: (cell type enhanced, 330.2 nCPM)
- ERICH4: (cell type enriched, 190.2 nCPM)
- ESPN: (cell type enhanced, 491.5 nCPM)
- ESRRA: (cell type enhanced, 212.6 nCPM)
- ETHE1: (cell type enhanced, 1275.3 nCPM)
- EXOC3L4: (cell type enhanced, 91.0 nCPM)
- F2RL1: (cell type enhanced, 112.2 nCPM)
- FABP1: (cell type enriched, 24611.3 nCPM)
- FABP2: (cell type enriched, 5633.9 nCPM)
- FABP6: (cell type enriched, 49086.7 nCPM)
- FADS6: (cell type enhanced, 90.8 nCPM)
- FAHD2A (fumarylacetoacetate hydrolase domain containing 2A): (cell type enhanced, 64.9 nCPM)
- FAM151A: (group enriched, 469.9 nCPM)
- FAM3B (FAM3 metabolism regulating signaling molecule B): (cell type enhanced, 791.7 nCPM)
- FBLIM1: (cell type enhanced, 268.0 nCPM)
- FBP1: (cell type enhanced, 1019.3 nCPM)
- FBXL6: (cell type enhanced, 30.8 nCPM)
- FCGRT: (cell type enhanced, 1575.5 nCPM)
- FGF19: (group enriched, 14.1 nCPM)
- FMO1: (cell type enhanced, 127.0 nCPM)
- FOXA3: (cell type enhanced, 78.2 nCPM)
- FOXD2: (cell type enhanced, 24.1 nCPM)
- FRMD1: (group enriched, 88.0 nCPM)
- FUOM: (cell type enhanced, 629.7 nCPM)
- FUT2: (cell type enhanced, 213.1 nCPM)
- FUT6: (cell type enhanced, 131.0 nCPM)
- FXYD3: (cell type enhanced, 108.3 nCPM)
- FZD5 (frizzled class receptor 5): (cell type enhanced, 96.7 nCPM)
- G6PC1: (group enriched, 442.9 nCPM)
- GABARAP: (cell type enhanced, 334.8 nCPM)
- GAL3ST1 (galactose-3-O-sulfotransferase 1): (cell type enhanced, 48.5 nCPM)
- GATA5: (cell type enhanced, 45.8 nCPM)
- GBA2: (cell type enhanced, 135.0 nCPM)
- GBA3: (cell type enhanced, 525.9 nCPM)
- GBP3: (cell type enhanced, 128.4 nCPM)
- GCHFR: (cell type enhanced, 552.7 nCPM)
- GCNT3 (glucosaminyl (N-acetyl) transferase 3, mucin type): (cell type enhanced, 268.9 nCPM)
- GDA (guanine deaminase): (group enriched, 1690.7 nCPM)
- GDPD2: (cell type enhanced, 88.8 nCPM)
- GFER: (cell type enhanced, 336.4 nCPM)
- GGT1: (cell type enhanced, 49.3 nCPM)
- GGT6 (gamma-glutamyltransferase 6): (cell type enhanced, 177.1 nCPM)
- GIPC2: (cell type enhanced, 227.6 nCPM)
- GJB1: (cell type enhanced, 103.2 nCPM)
- GLOD5: (cell type enhanced, 42.9 nCPM)
- GLRX: (cell type enhanced, 896.5 nCPM)
- GLTPD2: (group enriched, 55.5 nCPM)
- GLYCTK: (group enriched, 100.7 nCPM)
- GNA11: (cell type enhanced, 313.9 nCPM)
- GOLT1A: (cell type enhanced, 202.0 nCPM)
- GPA33 (glycoprotein A33): (group enriched, 636.1 nCPM)
- GPD1: (cell type enhanced, 249.1 nCPM)
- GPR15LG: (cell type enhanced, 963.0 nCPM)
- GPR160: (cell type enhanced, 406.4 nCPM)
- GPR35: (cell type enhanced, 124.5 nCPM)
- GPT: (cell type enhanced, 150.3 nCPM)
- GSDMB: (cell type enhanced, 181.3 nCPM)
- GSTA1: (cell type enhanced, 3964.0 nCPM)
- GSTA2: (cell type enhanced, 303.5 nCPM)
- GSTM4 (glutathione S-transferase mu 4): (cell type enhanced, 335.0 nCPM)
- GUCA2A: (cell type enriched, 12561.5 nCPM)
- GUCA2B: (cell type enriched, 3100.2 nCPM)
- GUCD1: (cell type enhanced, 154.7 nCPM)
- GUCY2C: (cell type enhanced, 218.7 nCPM)
- H3C12: (cell type enhanced, 167.0 nCPM)
- H4C11: (cell type enhanced, 18.4 nCPM)
- HAAO: (group enriched, 262.9 nCPM)
- HADH: (cell type enhanced, 337.7 nCPM)
- HDHD3: (cell type enhanced, 536.5 nCPM)
- HEBP1: (cell type enhanced, 747.5 nCPM)
- HECTD3: (cell type enhanced, 49.3 nCPM)
- HEPH (hephaestin): (cell type enhanced, 322.5 nCPM)
- HHLA2: (group enriched, 691.1 nCPM)
- HID1: (cell type enhanced, 100.7 nCPM)
- HLA-DMB: (cell type enhanced, 54.6 nCPM)
- HLA-DQB1: (cell type enhanced, 416.3 nCPM)
- HLA-DRB1: (cell type enhanced, 958.9 nCPM)
- HLA-DRB5: (cell type enhanced, 627.0 nCPM)
- HLA-F: (cell type enhanced, 265.4 nCPM)
- HMGCS2: (cell type enhanced, 497.2 nCPM)
- HNF1A: (cell type enhanced, 37.0 nCPM)
- HNF4A: (cell type enhanced, 443.6 nCPM)
- HNF4G (hepatocyte nuclear factor 4 gamma): (cell type enhanced, 771.5 nCPM)
- HOXA13: (cell type enhanced, 37.9 nCPM)
- HOXB13: (cell type enhanced, 140.1 nCPM)
- HOXC11: (cell type enhanced, 3.2 nCPM)
- HOXD12: (cell type enhanced, 1.3 nCPM)
- HOXD13: (cell type enhanced, 10.9 nCPM)
- HRCT1: (group enriched, 225.2 nCPM)
- HSD11B2: (cell type enhanced, 565.1 nCPM)
- HSD17B11: (cell type enhanced, 148.2 nCPM)
- HSD17B2: (cell type enhanced, 491.2 nCPM)
- HTR1D: (cell type enhanced, 10.0 nCPM)
- HYI: (cell type enhanced, 204.7 nCPM)
- HYKK: (cell type enhanced, 44.5 nCPM)
- IDNK (IDNK gluconokinase): (cell type enhanced, 98.9 nCPM)
- IER3IP1: (cell type enhanced, 36.4 nCPM)
- IFI27: (cell type enhanced, 2261.0 nCPM)
- IFNLR1 (interferon lambda receptor 1): (cell type enhanced, 101.8 nCPM)
- IGSF23 (immunoglobulin superfamily member 23): (cell type enhanced, 76.8 nCPM)
- IGSF9: (cell type enhanced, 61.8 nCPM)
- IHH (Indian hedgehog signaling molecule): (cell type enhanced, 54.4 nCPM)
- IL10RB: (cell type enhanced, 51.3 nCPM)
- IL17RE: (cell type enhanced, 103.1 nCPM)
- IL22RA1: (group enriched, 93.3 nCPM)
- IL32: (cell type enhanced, 4882.8 nCPM)
- INAVA: (cell type enhanced, 212.0 nCPM)
- INPP5J: (cell type enhanced, 72.3 nCPM)
- IQCM: (cell type enhanced, 80.2 nCPM)
- ISG15: (cell type enhanced, 459.0 nCPM)
- ISX: (cell type enhanced, 32.6 nCPM)
- ITM2C: (cell type enhanced, 2242.8 nCPM)
- IYD: (cell type enhanced, 102.1 nCPM)
- KAZALD1: (group enriched, 74.9 nCPM)
- KCNH6: (cell type enhanced, 54.5 nCPM)
- KCNJ13: (cell type enhanced, 119.0 nCPM)
- KCNK5: (cell type enhanced, 241.0 nCPM)
- KDM8: (group enriched, 48.3 nCPM)
- KHK: (group enriched, 1660.5 nCPM)
- KLC4: (cell type enhanced, 177.2 nCPM)
- KRT19: (cell type enhanced, 7897.8 nCPM)
- KRT20 (keratin 20): (cell type enhanced, 113.0 nCPM)
- KRT8: (cell type enhanced, 8807.1 nCPM)
- KRTAP13-2: (cell type enriched, 16.9 nCPM)
- LAMA3: (cell type enhanced, 797.6 nCPM)
- LDHD: (cell type enhanced, 73.2 nCPM)

Gene class: Elevated expression in Enterocytes (cell type group)
